Organism: Mus musculus
Source: MSigDB 2026.2.Mm, GO biological process

Members (9):
Denr, Dhx29, Eif2d, Eif2s2, Eif2s3x, Eif2s3y, Mcts1, Mtif2, Rpl13a

Gene set: GOBP_FORMATION_OF_TRANSLATION_PREINITIATION_COMPLEX
formation of translation preinitiation complex
Exact source: GO:0001731
